Urinary Calculi
Homo sapiens, Rat Genome Database disease ontology annotations

Low-density crystals or stones in any part of the URINARY TRACT. Their chemical compositions often include CALCIUM OXALATE, magnesium ammonium phosphate (struvite), CYSTINE, or URIC ACID.

Identifier: DOID:9003311
Synonyms: Urinary Calculus; Urinary Stone; Urinary Stones; Urinary Tract Stone; Urinary Tract Stones
Parent terms: is a urolithiasis; is a Calculi
Child terms with annotated genes: Kidney Calculi (29); Ureteral Calculi (4); Renal Hypouricemia (2); lower urinary tract calculus (2)
Evidence codes: IAGP association of genotype and phenotype; IDA direct assay; IEA electronic annotation; ISO sequence orthology

Genes annotated directly (6):
- ADD3 (adducin 3): ISO PMID:15329129
- F2 (coagulation factor II, thrombin): IDA PMID:22494008
- AGXT (alanine--glyoxylate aminotransferase): IAGP from ClinVar PMID:25741868
- SPP1 (secreted phosphoprotein 1): IAGP PMID:16145474
- VDR (vitamin D receptor): IEA from GAD PMID:15118671
- IL1RN (interleukin 1 receptor antagonist): susceptibility, IAGP PMID:18186699

Shown not to apply (1):
- SPP1 : no association, IAGP PMID:16145474

Further genes annotated to more specific terms (31):
ABCC6, ADAMTS2, AHR, AIRE, ATRX, BGLAP, CA2, CAT, CD44, CLCN5, CLDN14, COL2A1, COL4A4, EPHB4, GSR, GSTP1, HOGA1, IFNG, KCNJ1, LTF, MGP, MPO, POMC, SLC22A12, SLC25A25,
SLC2A9, SLC34A1, SLC34A3, SLC3A1, SOD1, TRPM7
